GO term: tRNA (uridine) methyltransferase activity
Species: Danio rerio
Database: Gene Ontology annotations
Description: Catalysis of the transfer of a methyl group from a donor to a uracil residue in a tRNA molecule.
Identifier: GO:0016300
Synonyms: tRNA (uracil) methyltransferase activity
Parent terms: is a tRNA methyltransferase activity
Child terms with annotated genes: tRNA (uracil(54)-C5)-methyltransferase activity, S-adenosyl methionine-dependent (1); tRNA (5-carboxymethyluridine(34)-5-O)-methyltransferase activity (1); tRNA(Ser) (uridine(44)-2'-O-ribose)-methyltransferase activity (1)
Aspect: molecular function
Evidence codes: IBA biological aspect of ancestor; IEA electronic annotation

Genes annotated directly (1):
- trmt44 (tRNA methyltransferase 44 homolog): enables, IBA; IEA

Further genes annotated to more specific terms (2):
- alkbh8 (alkB homolog 8, tRNA methyltransferase)
- trmt2b (tRNA methyltransferase 2B)
